negative regulation of myotube differentiation (GO:0010832)
Rattus norvegicus, miEAA, GO Annotations indirect mature

microRNAs (10):
- rno-let-7d-5p
- rno-miR-10b-5p
- rno-miR-124-3p
- rno-miR-134-5p
- rno-miR-145-5p
- rno-miR-206-3p
- rno-miR-34a-3p
- rno-miR-34a-5p
- rno-miR-376b-5p
- rno-miR-9a-5p
